DCLK2
Homo sapiens, Harmonizome dataset Pathway Commons Protein-Protein Interactions

doublecortin-like kinase 2. This gene encodes a member of the protein kinase superfamily and the doublecortin family. The protein encoded by this gene contains two N-terminal doublecortin domains, which bind microtubules and regulate microtubule polymerization, a C-terminal serine/threonine protein kinase domain, which shows substantial homology to Ca2+/calmodulin-dependent protein kinase, and a serine/proline-rich domain in between the doublecortin and the protein kinase domains, which mediates multiple protein-protein interactions. The microtubule-polymerizing activity of the encoded protein is independent of its protein kinase activity. Mouse studies show that the DCX gene, another family member, and this gene share function in the establishment of hippocampal organization and that their absence results in a severe epileptic phenotype and lethality, as described in human patients with lissencephaly. Multiple alternatively spliced transcript variants have been identified. [provided by RefSeq, Sep 2010] (NCBI Entrez Gene Database, 166614)

Link: http://www.ncbi.nlm.nih.gov/gene/166614
Set type: interacting protein
Association: protein-protein associations from low-throughput or high-throughput protein-protein interaction data
Measurement: association by data aggregation

Genes (4):
HSP90AA1, HSP90AB1, PKM, TSC22D3
